# Kit signaling pathway (GO:0038109)

Organism: Mus musculus
Source: miEAA, GO Annotations indirect mature

microRNAs (4):
mmu-miR-149-5p, mmu-miR-193b-3p, mmu-miR-221-3p, mmu-miR-222-3p
